Factor: TRPS1 (transcriptional repressor GATA binding 1) (part 6 of 14)
Species: Homo sapiens
Database: GTRD 20.06
Method: at least one ChIP-seq meta-cluster of the factor in the promoter, -1000 to +100 bp from the transcription start site

Bound genes, continued:
ENSG00000241462, ENSG00000241473, ENSG00000241493, ENSG00000241499, ENSG00000241529, ENSG00000241532, ENSG00000241539, ENSG00000241547, ENSG00000241572, ENSG00000241592, ENSG00000241607, ENSG00000241622, ENSG00000241640, ENSG00000241641, ENSG00000241651, ENSG00000241661, ENSG00000241690, ENSG00000241695, ENSG00000241721, ENSG00000241738, ENSG00000241810, ENSG00000241825, ENSG00000241838, ENSG00000241889, ENSG00000241907,
ENSG00000241946, ENSG00000241984, ENSG00000241990, ENSG00000241991, ENSG00000242041, ENSG00000242062, ENSG00000242073, ENSG00000242097, ENSG00000242136, ENSG00000242142, ENSG00000242147, ENSG00000242150, ENSG00000242154, ENSG00000242162, ENSG00000242206, ENSG00000242242, ENSG00000242272, ENSG00000242307, ENSG00000242314, ENSG00000242337, ENSG00000242358, ENSG00000242387, ENSG00000242390, ENSG00000242411, ENSG00000242440,
ENSG00000242488, ENSG00000242507, ENSG00000242520, ENSG00000242527, ENSG00000242531, ENSG00000242588, ENSG00000242598, ENSG00000242602, ENSG00000242613, ENSG00000242634, ENSG00000242660, ENSG00000242683, ENSG00000242686, ENSG00000242687, ENSG00000242737, ENSG00000242756, ENSG00000242759, ENSG00000242770, ENSG00000242791, ENSG00000242797, ENSG00000242849, ENSG00000242908, ENSG00000242911, ENSG00000242915, ENSG00000242953,
ENSG00000242960, ENSG00000242990, ENSG00000242992, ENSG00000243007, ENSG00000243014, ENSG00000243016, ENSG00000243022, ENSG00000243024, ENSG00000243025, ENSG00000243027, ENSG00000243085, ENSG00000243094, ENSG00000243193, ENSG00000243225, ENSG00000243243, ENSG00000243280, ENSG00000243300, ENSG00000243304, ENSG00000243307, ENSG00000243328, ENSG00000243347, ENSG00000243352, ENSG00000243368, ENSG00000243402, ENSG00000243440,
ENSG00000243453, ENSG00000243479, ENSG00000243491, ENSG00000243494, ENSG00000243498, ENSG00000243501, ENSG00000243538, ENSG00000243583, ENSG00000243609, ENSG00000243620, ENSG00000243674, ENSG00000243679, ENSG00000243680, ENSG00000243686, ENSG00000243696, ENSG00000243744, ENSG00000243766, ENSG00000243802, ENSG00000243864, ENSG00000243915, ENSG00000243930, ENSG00000243974, ENSG00000243993, ENSG00000243995, ENSG00000244009,
ENSG00000244036, ENSG00000244039, ENSG00000244061, ENSG00000244062, ENSG00000244065, ENSG00000244086, ENSG00000244119, ENSG00000244142, ENSG00000244153, ENSG00000244158, ENSG00000244167, ENSG00000244183, ENSG00000244193, ENSG00000244198, ENSG00000244199, ENSG00000244239, ENSG00000244245, ENSG00000244265, ENSG00000244286, ENSG00000244300, ENSG00000244301, ENSG00000244331, ENSG00000244346, ENSG00000244381, ENSG00000244479,
ENSG00000244490, ENSG00000244513, ENSG00000244541, ENSG00000244556, ENSG00000244560, ENSG00000244561, ENSG00000244573, ENSG00000244585, ENSG00000244604, ENSG00000244619, ENSG00000244627, ENSG00000244642, ENSG00000244649, ENSG00000244676, ENSG00000244682, ENSG00000244717, ENSG00000244723, ENSG00000244743, ENSG00000244879, ENSG00000245059, ENSG00000245112, ENSG00000245156, ENSG00000245261, ENSG00000245281, ENSG00000245322,
ENSG00000245330, ENSG00000245385, ENSG00000245468, ENSG00000245526, ENSG00000245552, ENSG00000245662, ENSG00000245694, ENSG00000245750, ENSG00000245768, ENSG00000245904, ENSG00000245910, ENSG00000245958, ENSG00000245970, ENSG00000246095, ENSG00000246100, ENSG00000246250, ENSG00000246263, ENSG00000246283, ENSG00000246323, ENSG00000246334, ENSG00000246448, ENSG00000246451, ENSG00000246560, ENSG00000246575, ENSG00000246596,
ENSG00000246627, ENSG00000246851, ENSG00000246877, ENSG00000246889, ENSG00000246898, ENSG00000246982, ENSG00000247049, ENSG00000247199, ENSG00000247228, ENSG00000247311, ENSG00000247317, ENSG00000247324, ENSG00000247373, ENSG00000247381, ENSG00000247570, ENSG00000247699, ENSG00000247735, ENSG00000247844, ENSG00000247872, ENSG00000248015, ENSG00000248050, ENSG00000248092, ENSG00000248101, ENSG00000248113, ENSG00000248114,
ENSG00000248118, ENSG00000248120, ENSG00000248121, ENSG00000248122, ENSG00000248126, ENSG00000248127, ENSG00000248128, ENSG00000248145, ENSG00000248159, ENSG00000248161, ENSG00000248215, ENSG00000248216, ENSG00000248235, ENSG00000248238, ENSG00000248275, ENSG00000248278, ENSG00000248293, ENSG00000248334, ENSG00000248336, ENSG00000248337, ENSG00000248347, ENSG00000248349, ENSG00000248350, ENSG00000248365, ENSG00000248375,
ENSG00000248394, ENSG00000248406, ENSG00000248409, ENSG00000248415, ENSG00000248422, ENSG00000248423, ENSG00000248457, ENSG00000248458, ENSG00000248459, ENSG00000248471, ENSG00000248491, ENSG00000248503, ENSG00000248515, ENSG00000248517, ENSG00000248521, ENSG00000248538, ENSG00000248554, ENSG00000248564, ENSG00000248568, ENSG00000248577, ENSG00000248587, ENSG00000248590, ENSG00000248621, ENSG00000248626, ENSG00000248635,
ENSG00000248639, ENSG00000248651, ENSG00000248668, ENSG00000248693, ENSG00000248702, ENSG00000248711, ENSG00000248717, ENSG00000248727, ENSG00000248740, ENSG00000248751, ENSG00000248764, ENSG00000248767, ENSG00000248780, ENSG00000248795, ENSG00000248796, ENSG00000248799, ENSG00000248807, ENSG00000248817, ENSG00000248821, ENSG00000248840, ENSG00000248846, ENSG00000248861, ENSG00000248878, ENSG00000248884, ENSG00000248895,
ENSG00000248903, ENSG00000248909, ENSG00000248924, ENSG00000248925, ENSG00000248926, ENSG00000248929, ENSG00000248949, ENSG00000248955, ENSG00000248966, ENSG00000248969, ENSG00000248993, ENSG00000248996, ENSG00000248999, ENSG00000249012, ENSG00000249013, ENSG00000249014, ENSG00000249019, ENSG00000249020, ENSG00000249028, ENSG00000249031, ENSG00000249049, ENSG00000249055, ENSG00000249056, ENSG00000249069, ENSG00000249079,
ENSG00000249084, ENSG00000249085, ENSG00000249092, ENSG00000249096, ENSG00000249098, ENSG00000249112, ENSG00000249116, ENSG00000249129, ENSG00000249140, ENSG00000249141, ENSG00000249149, ENSG00000249176, ENSG00000249189, ENSG00000249209, ENSG00000249210, ENSG00000249212, ENSG00000249215, ENSG00000249216, ENSG00000249240, ENSG00000249245, ENSG00000249249, ENSG00000249266, ENSG00000249283, ENSG00000249286, ENSG00000249287,
ENSG00000249302, ENSG00000249307, ENSG00000249312, ENSG00000249319, ENSG00000249330, ENSG00000249332, ENSG00000249345, ENSG00000249359, ENSG00000249360, ENSG00000249378, ENSG00000249406, ENSG00000249410, ENSG00000249412, ENSG00000249421, ENSG00000249427, ENSG00000249485, ENSG00000249489, ENSG00000249490, ENSG00000249494, ENSG00000249516, ENSG00000249539, ENSG00000249540, ENSG00000249565, ENSG00000249572, ENSG00000249590,
ENSG00000249599, ENSG00000249617, ENSG00000249650, ENSG00000249661, ENSG00000249666, ENSG00000249669, ENSG00000249673, ENSG00000249679, ENSG00000249689, ENSG00000249735, ENSG00000249738, ENSG00000249740, ENSG00000249741, ENSG00000249743, ENSG00000249755, ENSG00000249768, ENSG00000249773, ENSG00000249774, ENSG00000249776, ENSG00000249779, ENSG00000249786, ENSG00000249790, ENSG00000249806, ENSG00000249808, ENSG00000249819,
ENSG00000249820, ENSG00000249829, ENSG00000249840, ENSG00000249843, ENSG00000249846, ENSG00000249852, ENSG00000249876, ENSG00000249898, ENSG00000249904, ENSG00000249947, ENSG00000249955, ENSG00000249967, ENSG00000249973, ENSG00000249986, ENSG00000249996, ENSG00000250030, ENSG00000250031, ENSG00000250039, ENSG00000250045, ENSG00000250049, ENSG00000250061, ENSG00000250076, ENSG00000250080, ENSG00000250100, ENSG00000250103,
ENSG00000250106, ENSG00000250114, ENSG00000250115, ENSG00000250159, ENSG00000250162, ENSG00000250174, ENSG00000250195, ENSG00000250202, ENSG00000250214, ENSG00000250222, ENSG00000250238, ENSG00000250243, ENSG00000250244, ENSG00000250247, ENSG00000250253, ENSG00000250256, ENSG00000250257, ENSG00000250264, ENSG00000250282, ENSG00000250293, ENSG00000250299, ENSG00000250309, ENSG00000250315, ENSG00000250316, ENSG00000250322,
ENSG00000250329, ENSG00000250332, ENSG00000250339, ENSG00000250343, ENSG00000250344, ENSG00000250346, ENSG00000250347, ENSG00000250349, ENSG00000250359, ENSG00000250362, ENSG00000250377, ENSG00000250385, ENSG00000250391, ENSG00000250400, ENSG00000250417, ENSG00000250424, ENSG00000250432, ENSG00000250448, ENSG00000250455, ENSG00000250461, ENSG00000250474, ENSG00000250494, ENSG00000250496, ENSG00000250507, ENSG00000250508,
ENSG00000250517, ENSG00000250519, ENSG00000250522, ENSG00000250529, ENSG00000250536, ENSG00000250538, ENSG00000250560, ENSG00000250562, ENSG00000250563, ENSG00000250564, ENSG00000250568, ENSG00000250574, ENSG00000250587, ENSG00000250599, ENSG00000250600, ENSG00000250602, ENSG00000250609, ENSG00000250613, ENSG00000250620, ENSG00000250622, ENSG00000250629, ENSG00000250634, ENSG00000250642, ENSG00000250644, ENSG00000250645,
ENSG00000250654, ENSG00000250655, ENSG00000250656, ENSG00000250658, ENSG00000250662, ENSG00000250667, ENSG00000250677, ENSG00000250678, ENSG00000250684, ENSG00000250692, ENSG00000250705, ENSG00000250711, ENSG00000250715, ENSG00000250716, ENSG00000250727, ENSG00000250740, ENSG00000250749, ENSG00000250762, ENSG00000250770, ENSG00000250771, ENSG00000250790, ENSG00000250815, ENSG00000250816, ENSG00000250825, ENSG00000250835,
ENSG00000250848, ENSG00000250850, ENSG00000250853, ENSG00000250860, ENSG00000250869, ENSG00000250885, ENSG00000250886, ENSG00000250890, ENSG00000250900, ENSG00000250909, ENSG00000250910, ENSG00000250914, ENSG00000250921, ENSG00000250923, ENSG00000250929, ENSG00000250938, ENSG00000250939, ENSG00000250962, ENSG00000250966, ENSG00000250973, ENSG00000250979, ENSG00000250982, ENSG00000250999, ENSG00000251015, ENSG00000251026,
ENSG00000251032, ENSG00000251038, ENSG00000251107, ENSG00000251108, ENSG00000251112, ENSG00000251123, ENSG00000251131, ENSG00000251151, ENSG00000251161, ENSG00000251182, ENSG00000251184, ENSG00000251186, ENSG00000251187, ENSG00000251196, ENSG00000251203, ENSG00000251204, ENSG00000251209, ENSG00000251215, ENSG00000251229, ENSG00000251234, ENSG00000251254, ENSG00000251271, ENSG00000251273, ENSG00000251279, ENSG00000251298,
ENSG00000251301, ENSG00000251333, ENSG00000251334, ENSG00000251348, ENSG00000251357, ENSG00000251360, ENSG00000251363, ENSG00000251366, ENSG00000251368, ENSG00000251374, ENSG00000251396, ENSG00000251405, ENSG00000251433, ENSG00000251435, ENSG00000251436, ENSG00000251437, ENSG00000251440, ENSG00000251445, ENSG00000251450, ENSG00000251452, ENSG00000251461, ENSG00000251463, ENSG00000251467, ENSG00000251483, ENSG00000251484,
ENSG00000251485, ENSG00000251495, ENSG00000251508, ENSG00000251521, ENSG00000251535, ENSG00000251537, ENSG00000251548, ENSG00000251550, ENSG00000251569, ENSG00000251571, ENSG00000251583, ENSG00000251591, ENSG00000251593, ENSG00000251604, ENSG00000251605, ENSG00000251608, ENSG00000251614, ENSG00000251619, ENSG00000251666, ENSG00000251670, ENSG00000251675, ENSG00000251680, ENSG00000251682, ENSG00000251735, ENSG00000251940,
ENSG00000252011, ENSG00000252045, ENSG00000252096, ENSG00000252139, ENSG00000252200, ENSG00000252211, ENSG00000252296, ENSG00000252408, ENSG00000252409, ENSG00000252438, ENSG00000252461, ENSG00000252473, ENSG00000252537, ENSG00000252569, ENSG00000252690, ENSG00000252719, ENSG00000252787, ENSG00000252804, ENSG00000252839, ENSG00000252850, ENSG00000252852, ENSG00000253047, ENSG00000253079, ENSG00000253100, ENSG00000253102,
ENSG00000253111, ENSG00000253125, ENSG00000253126, ENSG00000253133, ENSG00000253135, ENSG00000253172, ENSG00000253173, ENSG00000253180, ENSG00000253186, ENSG00000253196, ENSG00000253213, ENSG00000253216, ENSG00000253217, ENSG00000253218, ENSG00000253224, ENSG00000253227, ENSG00000253228, ENSG00000253233, ENSG00000253234, ENSG00000253257, ENSG00000253258, ENSG00000253266, ENSG00000253269, ENSG00000253271, ENSG00000253288,
ENSG00000253299, ENSG00000253320, ENSG00000253329, ENSG00000253330, ENSG00000253338, ENSG00000253340, ENSG00000253348, ENSG00000253379, ENSG00000253382, ENSG00000253384, ENSG00000253385, ENSG00000253390, ENSG00000253395, ENSG00000253396, ENSG00000253401, ENSG00000253410, ENSG00000253415, ENSG00000253421, ENSG00000253428, ENSG00000253429, ENSG00000253434, ENSG00000253438, ENSG00000253439, ENSG00000253445, ENSG00000253454,
ENSG00000253455, ENSG00000253456, ENSG00000253468, ENSG00000253477, ENSG00000253480, ENSG00000253483, ENSG00000253512, ENSG00000253520, ENSG00000253528, ENSG00000253535, ENSG00000253536, ENSG00000253541, ENSG00000253543, ENSG00000253549, ENSG00000253552, ENSG00000253553, ENSG00000253555, ENSG00000253563, ENSG00000253567, ENSG00000253568, ENSG00000253569, ENSG00000253582, ENSG00000253590, ENSG00000253603, ENSG00000253605,
ENSG00000253606, ENSG00000253618, ENSG00000253633, ENSG00000253639, ENSG00000253653, ENSG00000253665, ENSG00000253666, ENSG00000253669, ENSG00000253676, ENSG00000253683, ENSG00000253688, ENSG00000253695, ENSG00000253697, ENSG00000253698, ENSG00000253702, ENSG00000253720, ENSG00000253755, ENSG00000253778, ENSG00000253785, ENSG00000253794, ENSG00000253798, ENSG00000253799, ENSG00000253801, ENSG00000253819, ENSG00000253822,
ENSG00000253840, ENSG00000253841, ENSG00000253852, ENSG00000253865, ENSG00000253882, ENSG00000253884, ENSG00000253893, ENSG00000253897, ENSG00000253907, ENSG00000253912, ENSG00000253915, ENSG00000253917, ENSG00000253919, ENSG00000253929, ENSG00000253940, ENSG00000253945, ENSG00000253954, ENSG00000253959, ENSG00000253966, ENSG00000253968, ENSG00000253978, ENSG00000253980, ENSG00000253981, ENSG00000253991, ENSG00000254010,
ENSG00000254013, ENSG00000254023, ENSG00000254027, ENSG00000254042, ENSG00000254054, ENSG00000254063, ENSG00000254064, ENSG00000254065, ENSG00000254088, ENSG00000254103, ENSG00000254105, ENSG00000254112, ENSG00000254114, ENSG00000254124, ENSG00000254131, ENSG00000254140, ENSG00000254151, ENSG00000254182, ENSG00000254187, ENSG00000254190, ENSG00000254192, ENSG00000254197, ENSG00000254199, ENSG00000254213, ENSG00000254223,
ENSG00000254233, ENSG00000254255, ENSG00000254262, ENSG00000254265, ENSG00000254270, ENSG00000254271, ENSG00000254273, ENSG00000254275, ENSG00000254283, ENSG00000254286, ENSG00000254294, ENSG00000254305, ENSG00000254308, ENSG00000254309, ENSG00000254310, ENSG00000254314, ENSG00000254320, ENSG00000254328, ENSG00000254332, ENSG00000254333, ENSG00000254348, ENSG00000254363, ENSG00000254367, ENSG00000254373, ENSG00000254387,
ENSG00000254388, ENSG00000254406, ENSG00000254417, ENSG00000254418, ENSG00000254424, ENSG00000254427, ENSG00000254428, ENSG00000254436, ENSG00000254453, ENSG00000254454, ENSG00000254455, ENSG00000254456, ENSG00000254479, ENSG00000254481, ENSG00000254483, ENSG00000254487, ENSG00000254496, ENSG00000254497, ENSG00000254500, ENSG00000254502, ENSG00000254518, ENSG00000254522, ENSG00000254537, ENSG00000254547, ENSG00000254552,
ENSG00000254553, ENSG00000254554, ENSG00000254596, ENSG00000254610, ENSG00000254618, ENSG00000254635, ENSG00000254638, ENSG00000254644, ENSG00000254670, ENSG00000254673, ENSG00000254678, ENSG00000254680, ENSG00000254692, ENSG00000254699, ENSG00000254702, ENSG00000254706, ENSG00000254708, ENSG00000254719, ENSG00000254722, ENSG00000254727, ENSG00000254728, ENSG00000254732, ENSG00000254733, ENSG00000254755, ENSG00000254758,
ENSG00000254762, ENSG00000254765, ENSG00000254771, ENSG00000254779, ENSG00000254780, ENSG00000254791, ENSG00000254799, ENSG00000254811, ENSG00000254812, ENSG00000254829, ENSG00000254842, ENSG00000254843, ENSG00000254850, ENSG00000254854, ENSG00000254855, ENSG00000254860, ENSG00000254871, ENSG00000254879, ENSG00000254884, ENSG00000254887, ENSG00000254892, ENSG00000254893, ENSG00000254929, ENSG00000254935, ENSG00000254949,
ENSG00000254966, ENSG00000254973, ENSG00000254979, ENSG00000254984, ENSG00000254985, ENSG00000254988, ENSG00000254992, ENSG00000255000, ENSG00000255001, ENSG00000255003, ENSG00000255007, ENSG00000255016, ENSG00000255018, ENSG00000255045, ENSG00000255050, ENSG00000255054, ENSG00000255073, ENSG00000255085, ENSG00000255091, ENSG00000255093, ENSG00000255094, ENSG00000255104, ENSG00000255105, ENSG00000255111, ENSG00000255115,
ENSG00000255121, ENSG00000255122, ENSG00000255136, ENSG00000255138, ENSG00000255139, ENSG00000255145, ENSG00000255159, ENSG00000255166, ENSG00000255182, ENSG00000255193, ENSG00000255194, ENSG00000255198, ENSG00000255200, ENSG00000255207, ENSG00000255210, ENSG00000255222, ENSG00000255226, ENSG00000255230, ENSG00000255231, ENSG00000255234, ENSG00000255236, ENSG00000255239, ENSG00000255254, ENSG00000255257, ENSG00000255267,
ENSG00000255286, ENSG00000255291, ENSG00000255292, ENSG00000255293, ENSG00000255308, ENSG00000255309, ENSG00000255318, ENSG00000255326, ENSG00000255329, ENSG00000255330, ENSG00000255331, ENSG00000255339, ENSG00000255342, ENSG00000255354, ENSG00000255356, ENSG00000255361, ENSG00000255369, ENSG00000255377, ENSG00000255400, ENSG00000255409, ENSG00000255427, ENSG00000255432, ENSG00000255439, ENSG00000255443, ENSG00000255444,
ENSG00000255445, ENSG00000255452, ENSG00000255457, ENSG00000255463, ENSG00000255471, ENSG00000255489, ENSG00000255507, ENSG00000255508, ENSG00000255513, ENSG00000255517, ENSG00000255533, ENSG00000255535, ENSG00000255539, ENSG00000255551, ENSG00000255552, ENSG00000255563, ENSG00000255568, ENSG00000255575, ENSG00000255581, ENSG00000255583, ENSG00000255585, ENSG00000255595, ENSG00000255606, ENSG00000255639, ENSG00000255641,
ENSG00000255642, ENSG00000255663, ENSG00000255669, ENSG00000255679, ENSG00000255704, ENSG00000255725, ENSG00000255726, ENSG00000255730, ENSG00000255734, ENSG00000255749, ENSG00000255780, ENSG00000255835, ENSG00000255838, ENSG00000255864, ENSG00000255866, ENSG00000255872, ENSG00000255875, ENSG00000255883, ENSG00000255892, ENSG00000255899, ENSG00000255900, ENSG00000255909, ENSG00000255910, ENSG00000255921, ENSG00000255933,
ENSG00000255965, ENSG00000255966, ENSG00000255967, ENSG00000255968, ENSG00000255972, ENSG00000255983, ENSG00000255992, ENSG00000256004, ENSG00000256007, ENSG00000256028, ENSG00000256030, ENSG00000256035, ENSG00000256044, ENSG00000256073, ENSG00000256077, ENSG00000256083, ENSG00000256098, ENSG00000256100, ENSG00000256108, ENSG00000256128, ENSG00000256148, ENSG00000256151, ENSG00000256159, ENSG00000256164, ENSG00000256167,
ENSG00000256176, ENSG00000256196, ENSG00000256206, ENSG00000256209, ENSG00000256222, ENSG00000256237, ENSG00000256248, ENSG00000256262, ENSG00000256271, ENSG00000256276, ENSG00000256292, ENSG00000256311, ENSG00000256343, ENSG00000256349, ENSG00000256356, ENSG00000256372, ENSG00000256377, ENSG00000256407, ENSG00000256420, ENSG00000256448, ENSG00000256450, ENSG00000256464, ENSG00000256500, ENSG00000256514, ENSG00000256540,
ENSG00000256557, ENSG00000256566, ENSG00000256591, ENSG00000256594, ENSG00000256615, ENSG00000256627, ENSG00000256632, ENSG00000256633, ENSG00000256640, ENSG00000256646, ENSG00000256661, ENSG00000256672, ENSG00000256704, ENSG00000256717, ENSG00000256720, ENSG00000256721, ENSG00000256725, ENSG00000256742, ENSG00000256745, ENSG00000256769, ENSG00000256779, ENSG00000256790, ENSG00000256799, ENSG00000256803, ENSG00000256804,
ENSG00000256810, ENSG00000256825, ENSG00000256843, ENSG00000256844, ENSG00000256847, ENSG00000256851, ENSG00000256852, ENSG00000256861, ENSG00000256898, ENSG00000256902, ENSG00000256904, ENSG00000256906, ENSG00000256913, ENSG00000256917, ENSG00000256925, ENSG00000256943, ENSG00000256950, ENSG00000256951, ENSG00000256963, ENSG00000256966, ENSG00000256968, ENSG00000256969, ENSG00000256982, ENSG00000256984, ENSG00000256987,
ENSG00000257021, ENSG00000257048, ENSG00000257052, ENSG00000257060, ENSG00000257074, ENSG00000257094, ENSG00000257097, ENSG00000257119, ENSG00000257125, ENSG00000257126, ENSG00000257129, ENSG00000257135, ENSG00000257137, ENSG00000257139, ENSG00000257155, ENSG00000257169, ENSG00000257193, ENSG00000257199, ENSG00000257221, ENSG00000257228, ENSG00000257246, ENSG00000257252, ENSG00000257275, ENSG00000257302, ENSG00000257303,
ENSG00000257319, ENSG00000257327, ENSG00000257331, ENSG00000257341, ENSG00000257345, ENSG00000257355, ENSG00000257359, ENSG00000257360, ENSG00000257364, ENSG00000257376, ENSG00000257379, ENSG00000257384, ENSG00000257390, ENSG00000257402, ENSG00000257405, ENSG00000257411, ENSG00000257415, ENSG00000257433, ENSG00000257476, ENSG00000257488, ENSG00000257489, ENSG00000257512, ENSG00000257520, ENSG00000257531, ENSG00000257545,
ENSG00000257564, ENSG00000257576, ENSG00000257582, ENSG00000257599, ENSG00000257622, ENSG00000257624, ENSG00000257649, ENSG00000257657, ENSG00000257668, ENSG00000257674, ENSG00000257681, ENSG00000257718, ENSG00000257730, ENSG00000257767, ENSG00000257773, ENSG00000257800, ENSG00000257802, ENSG00000257808, ENSG00000257818, ENSG00000257830, ENSG00000257839, ENSG00000257847, ENSG00000257852, ENSG00000257878, ENSG00000257883,
ENSG00000257885, ENSG00000257894, ENSG00000257896, ENSG00000257905, ENSG00000257912, ENSG00000257921, ENSG00000257935, ENSG00000257941, ENSG00000257953, ENSG00000257954, ENSG00000257956, ENSG00000257966, ENSG00000258010, ENSG00000258011, ENSG00000258012, ENSG00000258016, ENSG00000258017, ENSG00000258033, ENSG00000258036, ENSG00000258038, ENSG00000258048, ENSG00000258051, ENSG00000258072, ENSG00000258074, ENSG00000258077,
ENSG00000258080, ENSG00000258082, ENSG00000258090, ENSG00000258091, ENSG00000258101, ENSG00000258104, ENSG00000258114, ENSG00000258120, ENSG00000258125, ENSG00000258128, ENSG00000258130, ENSG00000258153, ENSG00000258159, ENSG00000258168, ENSG00000258179, ENSG00000258184, ENSG00000258186, ENSG00000258197, ENSG00000258210, ENSG00000258225, ENSG00000258230, ENSG00000258244, ENSG00000258253, ENSG00000258256, ENSG00000258273,
ENSG00000258284, ENSG00000258285, ENSG00000258288, ENSG00000258290, ENSG00000258300, ENSG00000258301, ENSG00000258311, ENSG00000258316, ENSG00000258325, ENSG00000258332, ENSG00000258352, ENSG00000258357, ENSG00000258373, ENSG00000258375, ENSG00000258376, ENSG00000258384, ENSG00000258404, ENSG00000258408, ENSG00000258411, ENSG00000258425, ENSG00000258427, ENSG00000258440, ENSG00000258445, ENSG00000258446, ENSG00000258457,
ENSG00000258463, ENSG00000258465, ENSG00000258466, ENSG00000258469, ENSG00000258474, ENSG00000258477, ENSG00000258485, ENSG00000258493, ENSG00000258503, ENSG00000258504, ENSG00000258507, ENSG00000258509, ENSG00000258513, ENSG00000258524, ENSG00000258527, ENSG00000258529, ENSG00000258531, ENSG00000258535, ENSG00000258537, ENSG00000258539, ENSG00000258544, ENSG00000258552, ENSG00000258560, ENSG00000258566, ENSG00000258568,
ENSG00000258569, ENSG00000258570, ENSG00000258578, ENSG00000258582, ENSG00000258590, ENSG00000258591, ENSG00000258592, ENSG00000258595, ENSG00000258599, ENSG00000258605, ENSG00000258611, ENSG00000258615, ENSG00000258620, ENSG00000258623, ENSG00000258626, ENSG00000258633, ENSG00000258636, ENSG00000258648, ENSG00000258650, ENSG00000258653, ENSG00000258655, ENSG00000258656, ENSG00000258658, ENSG00000258665, ENSG00000258666,
ENSG00000258668, ENSG00000258674, ENSG00000258675, ENSG00000258677, ENSG00000258679, ENSG00000258690, ENSG00000258691, ENSG00000258694, ENSG00000258704, ENSG00000258711, ENSG00000258722, ENSG00000258728, ENSG00000258732, ENSG00000258734, ENSG00000258741, ENSG00000258743, ENSG00000258748, ENSG00000258754, ENSG00000258759, ENSG00000258774, ENSG00000258777, ENSG00000258785, ENSG00000258788, ENSG00000258790, ENSG00000258793,
ENSG00000258802, ENSG00000258805, ENSG00000258809, ENSG00000258813, ENSG00000258815, ENSG00000258816, ENSG00000258829, ENSG00000258830, ENSG00000258851, ENSG00000258863, ENSG00000258870, ENSG00000258881, ENSG00000258887, ENSG00000258897, ENSG00000258917, ENSG00000258924, ENSG00000258955, ENSG00000258956, ENSG00000258957, ENSG00000258959, ENSG00000258960, ENSG00000258964, ENSG00000258967, ENSG00000258968, ENSG00000258971,
ENSG00000258982, ENSG00000258989, ENSG00000258990, ENSG00000258993, ENSG00000258998, ENSG00000258999, ENSG00000259003, ENSG00000259010, ENSG00000259013, ENSG00000259020, ENSG00000259021, ENSG00000259022, ENSG00000259023, ENSG00000259032, ENSG00000259050, ENSG00000259053, ENSG00000259054, ENSG00000259059, ENSG00000259060, ENSG00000259064, ENSG00000259066, ENSG00000259080, ENSG00000259084, ENSG00000259086, ENSG00000259088,
ENSG00000259098, ENSG00000259099, ENSG00000259100, ENSG00000259108, ENSG00000259109, ENSG00000259115, ENSG00000259130, ENSG00000259132, ENSG00000259144, ENSG00000259155, ENSG00000259157, ENSG00000259161, ENSG00000259164, ENSG00000259171, ENSG00000259191, ENSG00000259192, ENSG00000259195, ENSG00000259205, ENSG00000259208, ENSG00000259215, ENSG00000259217, ENSG00000259228, ENSG00000259231, ENSG00000259232, ENSG00000259235,
ENSG00000259236, ENSG00000259239, ENSG00000259241, ENSG00000259242, ENSG00000259244, ENSG00000259246, ENSG00000259251, ENSG00000259258, ENSG00000259265, ENSG00000259273, ENSG00000259275, ENSG00000259279, ENSG00000259280, ENSG00000259285, ENSG00000259288, ENSG00000259296, ENSG00000259308, ENSG00000259315, ENSG00000259316, ENSG00000259317, ENSG00000259318, ENSG00000259319, ENSG00000259338, ENSG00000259339, ENSG00000259340,
ENSG00000259341, ENSG00000259346, ENSG00000259347, ENSG00000259349, ENSG00000259353, ENSG00000259354, ENSG00000259356, ENSG00000259357, ENSG00000259358, ENSG00000259363, ENSG00000259369, ENSG00000259370, ENSG00000259371, ENSG00000259374, ENSG00000259375, ENSG00000259378, ENSG00000259380, ENSG00000259381, ENSG00000259393, ENSG00000259397, ENSG00000259404, ENSG00000259409, ENSG00000259413, ENSG00000259416, ENSG00000259421,
ENSG00000259424, ENSG00000259430, ENSG00000259433, ENSG00000259434, ENSG00000259441, ENSG00000259452, ENSG00000259459, ENSG00000259461, ENSG00000259464, ENSG00000259467, ENSG00000259474, ENSG00000259475, ENSG00000259489, ENSG00000259493, ENSG00000259498, ENSG00000259505, ENSG00000259515, ENSG00000259521, ENSG00000259522, ENSG00000259529, ENSG00000259531, ENSG00000259546, ENSG00000259555, ENSG00000259556, ENSG00000259557,
ENSG00000259562, ENSG00000259564, ENSG00000259565, ENSG00000259577, ENSG00000259579, ENSG00000259580, ENSG00000259581, ENSG00000259585, ENSG00000259592, ENSG00000259595, ENSG00000259603, ENSG00000259609, ENSG00000259630, ENSG00000259637, ENSG00000259641, ENSG00000259650, ENSG00000259655, ENSG00000259657, ENSG00000259675, ENSG00000259677, ENSG00000259678, ENSG00000259685, ENSG00000259687, ENSG00000259695, ENSG00000259700
